Iast, Brain
Homo sapiens, singleCellBase

Papers: Neuroinflammation and EIF2 Signaling Persist despite Antiretroviral Treatment in an hiPSC Tri-culture Model of HIV Infection
Tissue: Brain

Markers, PMID 32220329 (2):
THBS1, SOX9
